Organism: Dictyostelium discoideum
Source: Gene Ontology annotations
Aspect: cellular component
Evidence codes: IBA biological aspect of ancestor; IDA direct assay; IEA electronic annotation; ISS sequence or structural similarity

Genes annotated directly (8):
- rab14 (Rab GTPase): is active in, IDA PMID:12186956 | part of, IDA PMID:7929276
- vatD-1 (vacuolar ATPase subunit DVA41): located in, IDA PMID:7929276
- vamp7B (longin domain-containing protein): located in, ISS; IEA; ISS PMID:10459012; ISS PMID:12175335
- DDB_G0280247 (hypothetical protein): is active in, IBA | located in, IEA
- vamp7A (longin domain-containing protein): located in, IDA PMID:12175335; IEA
- vatD-2 (vacuolar ATPase subunit DVA41): located in, IDA PMID:7929276
- rab7A (Rab GTPase): located in, ISS; IEA | part of, IDA PMID:7929276
- DDB_G0293074 (hypothetical protein): located in, IDA PMID:23548898

Genes annotated directly: located in, IEA (14):
- DDB_G0288949 (hypothetical protein)
- vacB (prohibitin domain-containing protein)
- lmpC (hypothetical protein)
- mfsd1 (major facilitator superfamily domain-containing protein 1)
- DDB_G0281111 (hypothetical protein)
- vatM (vacuolar ATPase transmembrane subunit)
- DDB_G0287405 (LMBR1-like conserved region-containing protein)
- amtB (ammonium transporter)
- lmpB (hypothetical protein)
- DDB_G0292906 (hypothetical protein)
- cln3 (Batten's disease protein Cln3 family protein)
- amtA (ammonium transporter)
- ragC (Ras-related GTP-binding protein)
- lmpA

Genes annotated directly: is active in, IBA (7):
- cln5 (hypothetical protein)
- DDB_G0271546 (hypothetical protein)
- DDB_G0272192 (hypothetical protein)
- DDB_G0275773 (hypothetical protein)
- DDB_G0279757 (hypothetical protein)
- DDB_G0291275 (hypothetical protein)
- DDB_G0293236 (hypothetical protein)

Genes annotated directly: located in, ISS; IEA (10):
bloc1s1, bloc1s2, ctns, DDB_G0276673, DDB_G0286707, DDB_G0288149, DDB_G0291161, litaf, sec13, wdr24

Further genes annotated to more specific terms (10):
DDB_G0267948, vatB, DDB_G0276221, dhcA, DDB_G0292878, DDB_G0283271, dicA, rpkA, DDB_G0288569, DDB_G0283355

GO term: lysosomal membrane
The lipid bilayer surrounding the lysosome and separating its contents from the cell cytoplasm.
Identifier: GO:0005765
Synonyms: lysosome membrane
Parent terms: is a lytic vacuole membrane; part of lysosome
Child terms with annotated genes: endolysosome membrane (3); phagolysosome membrane (9)
